abnormal cerebellum vermis lobule morphology
Mus musculus (genes given as human orthologs), Harmonizome dataset MPO Gene-Phenotype Associations

any structural anomaly of the region of a cerebellar lobule that resides in the central section of the cerebellum between the two hemispheres; in humans, vermis lobule regions may be nearly continuous with the cerebellar hemisphere lobules dorsally but are separated by deeper longitudinal fissues in the ventral regions; in mammals, the vermis portion of the cerebellum has a foliation pattern along the AP axis that is distinct from the lateral cerebellar hemispheres (Mammalian Phenotype Ontology, MP_0009957)

Link: http://www.informatics.jax.org/searches/Phat.cgi?id=MP:0009957
Set type: phenotype
Association: gene-phenotype associations from phenotyping studies of knockout mice
Measurement: association by various assays depending on phenotype

Genes (6):
- MSX2 (msh homeobox 2)
- UNC5C (unc-5 netrin receptor C)
- GABRB3 (gamma-aminobutyric acid type A receptor subunit beta3)
- MID1 (midline 1)
- ARCN1 (archain 1 coat protein complex I subunit delta)
- EN2 (engrailed homeobox 2)
